# glycerone kinase activity

Organism: Canis lupus familiaris
Source: Gene Ontology annotations
Aspect: molecular function
Evidence codes: IBA biological aspect of ancestor; IEA electronic annotation

Catalysis of the reaction: ATP + glycerone = ADP + glycerone phosphate + 2 H+.

Genes annotated directly (1):
- TKFC (triokinase and FMN cyclase): enables, IEA; IBA

Identifier: GO:0004371
Parent terms: is a kinase activity; is a phosphotransferase activity, alcohol group as acceptor
